Organism: Homo sapiens
Source: Human Phenotype Ontology gene annotations

Genes with this phenotype in their diseases (13):
- ATP6V1B2 (ATPase H+ transporting V1 subunit B2): DOORS syndrome (ORPHA:79500, occasional)
- B3GLCT (beta 3-glucosyltransferase): Peters plus syndrome (OMIM:261540)
- CACHD1 (cache domain containing 1): Davis-Wells syndrome (OMIM:621566, 1/6)
- CDK13 (cyclin dependent kinase 13): congenital heart defects, dysmorphic facial features, and intellectual developmental disorder (OMIM:617360, 1/7)
- DVL1 (dishevelled segment polarity protein 1): autosomal dominant Robinow syndrome 1 (OMIM:180700, 3/6)
- FREM1 (FRAS1 related extracellular matrix 1): BNAR syndrome (ORPHA:217266, very frequent); BNAR syndrome (OMIM:608980, 11/12)
- KIAA0753 (KIAA0753): short-rib thoracic dysplasia 21 without polydactyly (OMIM:619479, 1/4)
- LMNA (lamin A/C): Hutchinson-Gilford progeria syndrome (ORPHA:740, frequent)
- SMARCA2 (SWI/SNF related BAF chromatin remodeling complex subunit ATPase 2): intellectual disability-sparse hair-brachydactyly syndrome (OMIM:601358, 1/3)
- TBC1D24 (TBC1 domain family member 24): DOORS syndrome (ORPHA:79500, occasional)
- WDR35 (WD repeat domain 35): short-rib thoracic dysplasia 7 with or without polydactyly (OMIM:614091)
- WNT5A (Wnt family member 5A): autosomal dominant Robinow syndrome 1 (OMIM:180700, 3/6)
- ZMPSTE24 (zinc metallopeptidase STE24): Hutchinson-Gilford progeria syndrome (ORPHA:740, frequent)

Phenotype: Short lingual frenulum
The presence of an abnormally short lingual frenulum.
Identifier: HP:0000200
Synonyms: Deficiency of lingual frenulum; Short lingual frenum; Short tongue frenulum; Short tongue frenum; Tight lingual frenulum
Parent terms: is a Abnormal oral frenulum morphology
